Gene list: amplified
Species: Homo sapiens
Database: Harmonizome dataset GeneRIF Biological Term Annotations
Set type: biological term
Association: gene-biological term associations from literature-supported statements describing functions of genes
Measurement: association by literature curation

Genes (169):
IL17B, RUNX1, RFC3, AKT1, GAB2, PPM1D, PTEN, KIR2DL1, MYCN, FGFR2, FGF4, SLC9A8, GLI1, TLR3, MITF, BRCA1, BAX, IL18, ESR2, CA14, FXR1, STAT6, NME1, TBX21, MT2A,
ETS2, BIRC2, SLC26A6, CSNK1E, SLC26A1, GFER, KRT5, CREB1, MYBL2, GLO1, NOS3, WFDC2, HMGA2, EMSY, FCRL3, LTO1, TOX3, KIT, AGAP2, BCAT1, RAPH1, ADORA2B, HIF1A, CXCL8, BRCA2,
AVPR1A, MDM4, FOXA2, ABCB1, OLR1, TBC1D3F, PLCD1, ERG, STAT3, FGFR1, CAMK1D, MIR145, PFN1P3, CDK4, MMP3, GRN, BCAS2, HMOX1, SLC9A2, ZNF148, PDGFRA, GMNN, VEGFA, LEP, GIPC1,
ESR1, E2F3, ATAD2, PAK1, PLCB2, ABCA4, CSMD1, KIF14, UGT1A1, KDM4A, SLC9A3, NTRK2, ERBB2, MIR210, RSF1, MET, ADIPOQ, SMURF1, REG4, TGFB1, CLIP1, UGT1A6, HDAC2, MYEOV, MYC,
SLC4A4, SERPINF2, FOXA1, TP53, SEC62, CCND1, ALK, PFDN2, BDNF, IL17RB, CDK13, TNFRSF6B, AP2M1, RAD21, TSPO, RBM14, SKP2, EGFR, BCAS3, RECK, CA4, HTRA1, ANO1, RB1, NCOA3,
EIF4G1, TSPAN31, TNF, SFTPB, CENPF, ARRB2, KRT7, MAPK3, HOXA10, VAV1, NCF2, TIPARP, AURKA, ADAM17, GAEC1, AR, ELAVL1, TNFRSF11B, CLEC12A, CDKN2A, SLC7A5, MAPK1, CA2, CDX4, AGO2,
VCAM1, TNFSF11, TIMP3, PGR, SLC9A1, TP63, CDH1, CCR5, SRXN1, CCL2, MDM2, MIEN1, IFNA2, CCN4, KDR, ZMAT3, YEATS4, NBPF12, IL13
